forebrain morphogenesis (GO:0048853)
Homo sapiens, miEAA, GO Annotations indirect mature

microRNAs (174):
hsa-let-7e-5p, hsa-miR-103a-3p, hsa-miR-105-5p, hsa-miR-106a-3p, hsa-miR-106a-5p, hsa-miR-106b-3p, hsa-miR-106b-5p, hsa-miR-107, hsa-miR-10a-5p, hsa-miR-10b-5p, hsa-miR-1197, hsa-miR-1224-5p, hsa-miR-1238-3p, hsa-miR-1250-3p, hsa-miR-125b-5p, hsa-miR-128-3p, hsa-miR-1287-5p, hsa-miR-130a-3p, hsa-miR-130a-5p, hsa-miR-130b-3p, hsa-miR-1324, hsa-miR-141-3p, hsa-miR-141-5p, hsa-miR-142-5p, hsa-miR-144-3p,
hsa-miR-152-3p, hsa-miR-153-3p, hsa-miR-155-3p, hsa-miR-155-5p, hsa-miR-17-3p, hsa-miR-17-5p, hsa-miR-181a-5p, hsa-miR-181b-5p, hsa-miR-181c-5p, hsa-miR-182-5p, hsa-miR-18a-5p, hsa-miR-190b-5p, hsa-miR-193a-3p, hsa-miR-193b-3p, hsa-miR-19a-3p, hsa-miR-19b-3p, hsa-miR-200a-3p, hsa-miR-200a-5p, hsa-miR-200c-3p, hsa-miR-200c-5p, hsa-miR-205-5p, hsa-miR-20a-3p, hsa-miR-20a-5p, hsa-miR-20b-5p, hsa-miR-21-3p,
hsa-miR-21-5p, hsa-miR-214-3p, hsa-miR-216a-5p, hsa-miR-216b-3p, hsa-miR-217-5p, hsa-miR-218-5p, hsa-miR-22-3p, hsa-miR-221-3p, hsa-miR-222-3p, hsa-miR-23a-3p, hsa-miR-23b-3p, hsa-miR-25-3p, hsa-miR-26a-1-3p, hsa-miR-26a-2-3p, hsa-miR-26a-5p, hsa-miR-26b-5p, hsa-miR-27a-3p, hsa-miR-27b-3p, hsa-miR-29a-3p, hsa-miR-29a-5p, hsa-miR-29b-3p, hsa-miR-29c-3p, hsa-miR-301a-3p, hsa-miR-301a-5p, hsa-miR-301b-3p,
hsa-miR-302a-3p, hsa-miR-3064-3p, hsa-miR-3144-3p, hsa-miR-32-5p, hsa-miR-3201, hsa-miR-320a-3p, hsa-miR-324-5p, hsa-miR-326, hsa-miR-331-3p, hsa-miR-338-3p, hsa-miR-34a-3p, hsa-miR-3652, hsa-miR-3658, hsa-miR-3667-3p, hsa-miR-3671, hsa-miR-370-3p, hsa-miR-370-5p, hsa-miR-374a-5p, hsa-miR-376a-5p, hsa-miR-377-3p, hsa-miR-382-5p, hsa-miR-421, hsa-miR-425-5p, hsa-miR-4266, hsa-miR-4272,
hsa-miR-429, hsa-miR-4328, hsa-miR-4430, hsa-miR-4505, hsa-miR-4640-5p, hsa-miR-4653-3p, hsa-miR-4691-5p, hsa-miR-4695-5p, hsa-miR-4713-5p, hsa-miR-4722-3p, hsa-miR-4726-5p, hsa-miR-4751, hsa-miR-4779, hsa-miR-4791, hsa-miR-485-5p, hsa-miR-486-5p, hsa-miR-492, hsa-miR-494-3p, hsa-miR-494-5p, hsa-miR-5004-5p, hsa-miR-5008-3p, hsa-miR-514a-5p, hsa-miR-518c-3p, hsa-miR-5193, hsa-miR-519a-3p,
hsa-miR-519c-3p, hsa-miR-519d-3p, hsa-miR-520d-5p, hsa-miR-524-5p, hsa-miR-541-3p, hsa-miR-543, hsa-miR-548ac, hsa-miR-548as-3p, hsa-miR-548av-3p, hsa-miR-548bb-3p, hsa-miR-548d-3p, hsa-miR-548h-3p, hsa-miR-548z, hsa-miR-570-3p, hsa-miR-5787, hsa-miR-603, hsa-miR-607, hsa-miR-6074, hsa-miR-629-3p, hsa-miR-638, hsa-miR-6508-3p, hsa-miR-6512-5p, hsa-miR-652-5p, hsa-miR-654-5p, hsa-miR-660-3p,
hsa-miR-670-3p, hsa-miR-6727-3p, hsa-miR-6734-3p, hsa-miR-6737-3p, hsa-miR-6749-3p, hsa-miR-6769a-5p, hsa-miR-6769b-5p, hsa-miR-6792-3p, hsa-miR-6826-5p, hsa-miR-6842-3p, hsa-miR-6884-5p, hsa-miR-7157-3p, hsa-miR-718, hsa-miR-744-3p, hsa-miR-7853-5p, hsa-miR-7856-5p, hsa-miR-8485, hsa-miR-889-5p, hsa-miR-9-5p, hsa-miR-92a-1-5p, hsa-miR-92a-2-5p, hsa-miR-92a-3p, hsa-miR-92b-3p, hsa-miR-93-5p
